# Seborrheic keratosis

Organism: Homo sapiens
Source: Enrichr library PheWeb 2019
Set type: genes mapped to variants associated with a trait
Resource: http://pheweb.sph.umich.edu/

Genes (30):
ANKRD18B C1orf116 CDH7 CTNNAL1 DIRAS2 IMPA2 KIF26B LCORL LYST MBOAT1 METTL15 MIR3667HG MRPL39 NDST4 NHSL1 NXPH2 P4HA3 PGM2L1 PHF14 PTPRG RAI14 RBAK-RBAKDN RBFOX1 RIMS2 SLC10A2
THSD7A TTC7B USP50 USP8 UTP25
